Organism: Homo sapiens
Source: Comparative Toxicogenomics Database

Marker or mechanism genes (16):
- CTHRC1 (collagen triple helix repeat containing 1): OMIM 614266
- CXCL8 (C-X-C motif chemokine ligand 8): PMID 15387324
- HGF (hepatocyte growth factor): PMID 15387324
- GAST (gastrin): PMID 15387324
- CDH13 (cadherin 13): PMID 18729198
- SST (somatostatin): PMID 17999418
- RPRM (reprimo, TP53 dependent G2 arrest mediator homolog): PMID 17121882
- MCL1 (MCL1 apoptosis regulator, BCL2 family member): PMID 21127259
- RELA (RELA proto-oncogene, NF-kB subunit): PMID 15387324
- MSR1 (macrophage scavenger receptor 1): OMIM 614266
- ASCC1 (activating signal cointegrator 1 complex subunit 1): OMIM 614266
- NR1I2 (nuclear receptor subfamily 1 group I member 2): PMID 21977915
- PPARG (peroxisome proliferator activated receptor gamma): PMID 15387324
- SLC9A1 (solute carrier family 9 member A1): PMID 21127259
- PTGS2 (prostaglandin-endoperoxide synthase 2): PMID 11059772, 15387324, 17244951
- CYP26A1 (cytochrome P450 family 26 subfamily A member 1): PMID 18059332

Disease: Barrett Esophagus
Identifier: MESH:D001471
